Left hand grip strength 46 raw
Homo sapiens, Enrichr library UK Biobank GWAS v1

Set type: genes mapped to variants associated with a trait
Resource: https://www.ukbiobank.ac.uk/tag/gwas/

Genes (217):
BCL11A, SPRED2, TTN, PTPA, PAPPA, DIO2, CSMD1, DMRTA1, RPS6KA6, DNAH10, SLC25A5, CIRSR, ST3GAL6, TCF12, GBA1, ZNF184, RIMS1, AKAP13, ID4, NCR3, HLA-DQA2, NSF, ACMSD, POLD3, FTO,
LTBP2, SART1, IER5L, SFRP2, TEX46, L3MBTL3, ART4, NYAP1, CDC42SE2, SYT1, CABLES1, CLNK, SLC8A1, DAB2, CASQ1, FOXK1, TFB1M, CCND2, CRHR1, ADAMTSL4, GLIS1, KANSL1, BRAF, CPED1, ARL15,
NT5C2, AIF1, ZFAT, KIF18B, TENM3, ITM2A, POU6F2, RSF1, ARID5B, LRPPRC, SLC39A8, NFAT5, CHRDL2, NEB, IGSF9B, HLA-DQA1, TCF4, ADCY3, GPR139, NCOA6, HDAC9, DNAH10OS, H2BC11, AOC1, TRMT1L,
PTBP2, SLC35D2, PPP2R3A, ZNF829, MCCD1, ZCCHC24, SNRPC, NALF1, KDM2A, NUDT12, WWP2, HOXB6, RBM4B, ZBTB38, GBF1, TIMP3, WDR73, OR2J2, ABCB9, PTPRG, ENY2, LSM4, MTMR3, MROH9, TASOR2,
ASB9, WNT3, ARHGAP15, SLC22A5, HAS1, ARL17B, ARHGAP19-SLIT1, RNF2, MBIP, PCLO, MUC22, BRINP3, ACSL6, HPR, FNBP4, PAM, PPP6R3, ZNF678, PAPPA2, DIRC3, PILRB, PPP3R1, JARID2, PKD1, CACNA1S,
DOT1L, LDLRAD4, ASTN2, LIN28B, LCORL, PKIA, KIF1B, PBDC1, RNF144B, HHIP, TGFA, FGF8, ZNF799, CLXN, SLC38A2, CARINH, BMP6, NR2F2, MC4R, WNT7A, CYP19A1, ITCH, RAD51B, PIGU, PRRT1,
KCNU1, NDUFS4, THADA, PDE4D, ZNF219, GBE1, NCAPG, ZNF570, HMGA2, AXIN2, SUFU, HIBADH, NUCKS1, RALGPS2, CADM2, PIPOX, RAB29, CAMKMT, RFT1, COQ8A, WBP2NL, IGF1R, ALDH1A2, CCS, VASH2,
GDF5, SPATS2L, TLCD3B, PKDCC, BANK1, DLEU7, MGMT, PML, SND1, FKBPL, PCDH7, KLHL29, GOLGA1, BTNL2, ACSS2, AFF3, LOXL1, BPNT2, NFE2L1, CHURC1-FNTB, PIP4K2B, MAGEE1, PROX2, P2RY6, TBX3,
PIK3R1, TNRC6B, KDM1A, DYSF, RTN2, CENPO, DYM, PACS1, PRTFDC1, DCST2, ARFGEF2, SLIT3, PLCL1, PEAK1, DNAJC13, CELF1, TNRC6A
